GPR50
Homo sapiens, Harmonizome dataset Pathway Commons Protein-Protein Interactions

G protein-coupled receptor 50. This gene product belongs to the G-protein coupled receptor 1 family. Even though this protein shares similarity with the melatonin receptors, it does not bind melatonin, however, it inhibits melatonin receptor 1A function through heterodimerization. Polymorphic variants of this gene have been associated with bipolar affective disorder in women. [provided by RefSeq, Jan 2010] (NCBI Entrez Gene Database, 9248)

Link: http://www.ncbi.nlm.nih.gov/gene/9248
Set type: interacting protein
Association: protein-protein associations from low-throughput or high-throughput protein-protein interaction data
Measurement: association by data aggregation

Genes (6):
- ARRB1 (arrestin beta 1)
- GNAI1 (G protein subunit alpha i1)
- MT1A (metallothionein 1A)
- MT2A (metallothionein 2A)
- MTNR1A (melatonin receptor 1A)
- MTNR1B (melatonin receptor 1B)
